Gene list: mesoderm formation
Species: Homo sapiens
Database: Harmonizome dataset GO Biological Process Annotations 2025
Description: The process that gives rise to the mesoderm. This process pertains to the initial formation of the structure from unspecified parts. (Gene Ontology, GO_0001707)
Link: http://amigo.geneontology.org/amigo/term/GO:0001707
Set type: biological process
Association: gene-biological process associations from curated gene annotations
Measurement: association by literature curation

Genes (21):
EOMES, TBX19, BMPR2, SMAD2, SNAI1, KDM6B, ITGA3, ITGB4, ITGA8, TBXT, MESP2, HMGA2, CRB2, ITGB1, ITGB3, MESP1, MSGN1, SCX, AHDC1, TBX20, ITGA2
